Compound: GSK-219346A
Species: Homo sapiens
Database: Probes & Drugs

Targets (4):
- CNR2 (cannabinoid receptor 2): cellular pActivity 7.1
- CYP2C19 (cytochrome P450 family 2 subfamily C member 19): biochemical pActivity 4.09
- CYP2C9 (cytochrome P450 family 2 subfamily C member 9): biochemical pActivity 4.37
- CYP2D6 (cytochrome P450 family 2 subfamily D member 6 (gene/pseudogene)): biochemical pActivity 4.26
